Organism: Homo sapiens
Source: Enrichr library Rare Diseases GeneRIF Gene Lists
Set type: genes associated with a disease
Resource: https://www.ncbi.nlm.nih.gov/gene/about-generif

Genes (14):
- PGF (placental growth factor)
- MYB (MYB proto-oncogene, transcription factor)
- SPART (spartin)
- PAPPA (pappalysin 1)
- RUNX1 (RUNX family transcription factor 1)
- PSMB11 (proteasome subunit beta 11)
- CHD7 (chromodomain helicase DNA binding protein 7)
- LGALS13 (galectin 13)
- INHA (inhibin subunit alpha)
- MIR15A (microRNA 15a)
- ADAM12 (ADAM metallopeptidase domain 12)
- FLT3 (fms related receptor tyrosine kinase 3)
- MIR16-1 (microRNA 16-1)
- SYNM (synemin)

Gene set: Trisomy 13
